T cell, Breast,  Triple-Negative Breast Cancer
Homo sapiens, CellMarker 2.0

Cell Ontology: CL:0000084
Papers: Tumor-Infiltrating B Lymphocyte Profiling Identifies IgG-Biased, Clonally Expanded Prognostic Phenotypes in Triple-Negative Breast Cancer. Cancer research 2021 (PMID 34224371)
Tissue: Breast
Condition:  Triple-Negative Breast Cancer

Marker genes (2):
- CD3D (CD3 delta subunit of T-cell receptor complex): experiment (PMID 34224371)
- CD3G (CD3 gamma subunit of T-cell receptor complex): experiment (PMID 34224371)
